Organism: Homo sapiens
Source: miEAA, TAM Function precursor

microRNAs (3):
- hsa-mir-143
- hsa-mir-212
- hsa-mir-132

microRNA set: Cell Growth
